tolclofos-methyl
Homo sapiens, Harmonizome dataset CTD Gene-Chemical Interactions

An organic thiophosphate that is 2,6-dichloro-4-methylphenol in which the hydrogen of the hydroxy group group has been replaced by a dimethoxyphosphorothioyl group. Tolclofos-methyl is a phospholipid biosynthesis inhibitor and fungicide that is used for controlling soil-borne diseases caused by Typhula incarnata, Corticium rolfsii, Typhula ishikariensis, and Rhizoctonia solani. (Chemical Entities of Biological Interest Ontology, CHEBI_81731)

Link: http://ctdbase.org/detail.go?type=chem&acc=C426783
Set type: chemical
Association: gene-chemical associations by manual literature curation
Measurement: association by literature curation

Genes (4):
- ESR2 (estrogen receptor 2)
- ESR1 (estrogen receptor 1)
- AR (androgen receptor)
- NR1I2 (nuclear receptor subfamily 1 group I member 2)
